# cell morphogenesis involved in neuron differentiation (GO:0048667)

Organism: Mus musculus
Source: miEAA, GO Annotations indirect mature

microRNAs (38):
mmu-miR-27b-3p mmu-miR-93-5p mmu-miR-17-5p mmu-miR-5101 mmu-miR-466l-3p mmu-miR-340-5p mmu-miR-20a-5p mmu-miR-136-5p mmu-miR-181a-5p mmu-miR-466f-3p mmu-miR-669f-3p mmu-miR-362-5p mmu-miR-344e-3p mmu-miR-106a-5p mmu-miR-547-3p mmu-miR-495-3p mmu-miR-23b-3p mmu-miR-301b-3p mmu-miR-34b-5p mmu-miR-223-3p mmu-miR-1192 mmu-miR-327 mmu-miR-410-3p mmu-miR-206-3p mmu-miR-129-5p
mmu-miR-146a-5p mmu-miR-106b-5p mmu-miR-20b-5p mmu-miR-1a-3p mmu-miR-7b-5p mmu-miR-344d-3p mmu-miR-335-5p mmu-miR-467f mmu-miR-26a-5p mmu-miR-24-3p mmu-miR-425-5p mmu-miR-758-3p mmu-miR-9-5p
